Regulator (lncRNA or gene): LINC00852 (long independently transcribed non-coding RNA 852)
Species: Homo sapiens
Database: LncTarD

Positively regulated targets (1):
- KLF4 (KLF transcription factor 4): Non-small cell lung cancer, ceRNA(miR-145-5p), cell proliferation(+);chemosensitivity(+); PMID 34342374
